BI 2536
Homo sapiens, Probes & Drugs

Targets (95):
- STK16 (serine/threonine kinase 16): biochemical pActivity 5.96
- CSNK1E (casein kinase 1 epsilon): biochemical pActivity 5.78
- BPTF (bromodomain PHD finger transcription factor): cellular pActivity 4.43
- FES (FES proto-oncogene, tyrosine kinase): biochemical pActivity 5.72
- RPS6KA6 (ribosomal protein S6 kinase A6): biochemical pActivity 5.89
- CIT (citron rho-interacting serine/threonine kinase): biochemical pActivity 5.28
- CAMKK1 (calcium/calmodulin dependent protein kinase kinase 1): inhibitor; biochemical pActivity 7.66
- MERTK (MER proto-oncogene, tyrosine kinase): biochemical pActivity 5.51
- ABL1 (ABL proto-oncogene 1, non-receptor tyrosine kinase): biochemical pActivity 5.58
- PLK3 (polo like kinase 3): inhibitor; biochemical pActivity 8.05
- PLK1 (polo like kinase 1): inhibitor; biochemical pActivity 8.8; cellular pActivity 8.26; drug target
- CAMK1D (calcium/calmodulin dependent protein kinase ID): biochemical pActivity 5.27
- CAMK2G (calcium/calmodulin dependent protein kinase II gamma): biochemical pActivity 5.92
- EGFR (epidermal growth factor receptor): biochemical pActivity 5.72
- CSNK1A1 (casein kinase 1 alpha 1): biochemical pActivity 5.51
- CYP2D6 (cytochrome P450 family 2 subfamily D member 6 (gene/pseudogene)): biochemical pActivity 4.8
- GRK6 (G protein-coupled receptor kinase 6): inhibitor; biochemical pActivity 5.76
- CDK4 (cyclin dependent kinase 4): biochemical pActivity 5.72
- CYP2C19 (cytochrome P450 family 2 subfamily C member 19): biochemical pActivity 4.77
- PTK2 (protein tyrosine kinase 2): biochemical pActivity 6.82
- NEK2 (NIMA related kinase 2): biochemical pActivity 5.7
- RPS6KA4 (ribosomal protein S6 kinase A4): inhibitor; biochemical pActivity 7.92
- RPS6KA1 (ribosomal protein S6 kinase A1): biochemical pActivity 5.27
- ALK (ALK receptor tyrosine kinase): biochemical pActivity 6.72; cellular pActivity 6.05
- SYK (spleen associated tyrosine kinase): biochemical pActivity 5.33
- STK10 (serine/threonine kinase 10): biochemical pActivity 5.31
- CYP2C9 (cytochrome P450 family 2 subfamily C member 9): biochemical pActivity 5.44
- MYLK (myosin light chain kinase): inhibitor; biochemical pActivity 7.01
- KCNH2 (potassium voltage-gated channel subfamily H member 2): biochemical pActivity 5.54; cellular pActivity 5.28
- MYO3A (myosin IIIA): biochemical pActivity 5.2
- HIPK2 (homeodomain interacting protein kinase 2): biochemical pActivity 5.54
- GAK (cyclin G associated kinase): biochemical pActivity 6.04
- TAOK3 (TAO kinase 3): biochemical pActivity 5.77
- CAMKK2 (calcium/calmodulin dependent protein kinase kinase 2): inhibitor; biochemical pActivity 6.04
- FECH (ferrochelatase): biochemical pActivity 5.42
- CHEK2 (checkpoint kinase 2): biochemical pActivity 5.11
- DAPK3 (death associated protein kinase 3): biochemical pActivity 6.89
- ERBB4 (erb-b2 receptor tyrosine kinase 4): biochemical pActivity 5.0
- MAPK7 (mitogen-activated protein kinase 7): biochemical pActivity 5.5
- CAMK2A (calcium/calmodulin dependent protein kinase II alpha): biochemical pActivity 5.89
- NIM1K (NIM1 serine/threonine protein kinase): biochemical pActivity 6.11
- PRKD1 (protein kinase D1): biochemical pActivity 6.5
- CSNK1D (casein kinase 1 delta): biochemical pActivity 5.82
- RIOK3 (RIO kinase 3): biochemical pActivity 5.36
- STK33 (serine/threonine kinase 33): biochemical pActivity 5.96
- AAK1 (AP2 associated kinase 1): biochemical pActivity 5.55
- PHKG2 (phosphorylase kinase catalytic subunit gamma 2): biochemical pActivity 5.74
- CDK7 (cyclin dependent kinase 7): biochemical pActivity 5.46
- PIK3CD (phosphatidylinositol-4,5-bisphosphate 3-kinase catalytic subunit delta): biochemical pActivity 5.12
- MAPK10 (mitogen-activated protein kinase 10): biochemical pActivity 5.96
- IRAK4 (interleukin 1 receptor associated kinase 4): biochemical pActivity 5.68
- DCLK1 (doublecortin like kinase 1): biochemical pActivity 5.23
- TEK (TEK receptor tyrosine kinase): biochemical pActivity 5.18
- TAF1 (TATA-box binding protein associated factor 1): biochemical pActivity 6.78
- LTK (leukocyte receptor tyrosine kinase): biochemical pActivity 5.92
- PDXK (pyridoxal kinase): inhibitor; biochemical pActivity 6.18
- ADK (adenosine kinase): biochemical pActivity 5.93
- IRAK1 (interleukin 1 receptor associated kinase 1): biochemical pActivity 5.72
- RPS6KA2 (ribosomal protein S6 kinase A2): biochemical pActivity 6.16
- MINK1 (misshapen like kinase 1): biochemical pActivity 5.8
- TTK (TTK protein kinase): biochemical pActivity 5.6
- MET (MET proto-oncogene, receptor tyrosine kinase): biochemical pActivity 5.32
- CSNK1G1 (casein kinase 1 gamma 1): biochemical pActivity 5.35
- RPS6KA5 (ribosomal protein S6 kinase A5): biochemical pActivity 6.57
- CSNK1G2 (casein kinase 1 gamma 2): biochemical pActivity 5.24
- PIP4K2C (phosphatidylinositol-5-phosphate 4-kinase type 2 gamma): inhibitor; biochemical pActivity 5.84
- GRK7 (G protein-coupled receptor kinase 7): biochemical pActivity 6.07
- PLK2 (polo like kinase 2): inhibitor; biochemical pActivity 8.46
- DMPK (DM1 protein kinase): biochemical pActivity 5.54
- PTK2B (protein tyrosine kinase 2 beta): biochemical pActivity 6.51
- MYO3B (myosin IIIB): biochemical pActivity 5.46
- DAPK2 (death associated protein kinase 2): biochemical pActivity 6.03
- EIF2AK2 (eukaryotic translation initiation factor 2 alpha kinase 2): biochemical pActivity 6.34
- CSNK1G3 (casein kinase 1 gamma 3): biochemical pActivity 5.62
- PIK3CA (phosphatidylinositol-4,5-bisphosphate 3-kinase catalytic subunit alpha): biochemical pActivity 5.62
- MAP3K19 (mitogen-activated protein kinase kinase kinase 19): biochemical pActivity 6.32
- HIPK1 (homeodomain interacting protein kinase 1): biochemical pActivity 5.39
- RIOK1 (RIO kinase 1): biochemical pActivity 5.66
- NEK7 (NIMA related kinase 7): biochemical pActivity 5.21
- CLK3 (CDC like kinase 3): biochemical pActivity 6.2
- CAMK2D (calcium/calmodulin dependent protein kinase II delta): biochemical pActivity 5.62
- HIPK3 (homeodomain interacting protein kinase 3): biochemical pActivity 5.44
- CLK1 (CDC like kinase 1): biochemical pActivity 6.03
- SLK (STE20 like kinase): biochemical pActivity 5.39
- CLK2 (CDC like kinase 2): biochemical pActivity 6.34
- PRKD3 (protein kinase D3): biochemical pActivity 6.46
- DAPK1 (death associated protein kinase 1): biochemical pActivity 6.27
- BRD4 (bromodomain containing 4): inhibitor; biochemical pActivity 7.43; cellular pActivity 7.1
- FLT3 (fms related receptor tyrosine kinase 3): biochemical pActivity 5.52
- HUNK (hormonally up-regulated Neu-associated kinase): biochemical pActivity 5.01
- PRKD2 (protein kinase D2): biochemical pActivity 6.0
- HIPK4 (homeodomain interacting protein kinase 4): biochemical pActivity 5.7
- CAMK2B (calcium/calmodulin dependent protein kinase II beta): biochemical pActivity 5.38
- NEK3 (NIMA related kinase 3): biochemical pActivity 6.14
- BRDT (bromodomain testis associated): biochemical pActivity 6.22; cellular pActivity 6.62
